antidepressant type abuse
Mus musculus, Rat Genome Database disease ontology annotations

A substance abuse that involves the recurring use of antidepressant drugs despite negative consequences.

Identifier: DOID:11718
Synonyms: antidepressant use disorder
Parent terms: is a substance abuse
Evidence codes: IEP expression pattern

Genes annotated directly (5):
- Per2 (period circadian clock 2): IEP PMID:15994025
- Bmal1 (basic helix-loop-helix ARNT like 1): IEP PMID:15994025
- Per1 (period circadian clock 1): IEP PMID:15994025
- Cry1 (cryptochrome circadian regulator 1): IEP
- Clock (clock circadian regulator): IEP PMID:15994025
